Phenotype: Abnormal coronary artery morphology
Species: Homo sapiens
Database: Human Phenotype Ontology gene annotations
Description: Any structural abnormality of the coronary arteries.
Identifier: HP:0006704
Parent terms: is a Abnormal systemic arterial morphology
Child terms with annotated genes: Coronary artery atherosclerosis (58); Coronary artery calcification (4); Coronary artery stenosis (6); Intimal thickening in the coronary arteries (1); Coronary artery dissection (2); Abnormal coronary artery origin (6); Abnormal coronary artery course (5); Coronary artery aneurysm (8)

Genes with this phenotype in their diseases (1):
- PLXND1 (plexin D1): Common arterial trunk (ORPHA:3384, occasional)

Further genes annotated to more specific terms (77):
ABCA1, ABCC6, ABCG5, ABCG8, ACTA2, ADIPOQ, ANAPC7, APOA1, APOA2, APOB, APOE, BRCC3, CELA2A, CEP19, CIROP, CYP27A1, CYP7A1, DYRK1B, EFEMP2, EHMT1, ELN, EMILIN1, ENPP1, EPHX2, ERCC6,
ERCC8, ESR1, FBN1, FOXE3, GHR, GLB1, GPIHBP1, HEY2, HGD, LDLR, LDLRAP1, LIPC, LMNA, LMX1B, LOX, LRP6, LZTR1, MAT2A, MEF2A, MFAP5, MLXIPL, MYH11, MYLK, NADSYN1, NOTCH3,
NT5E, PCSK9, PNPLA2, POLR1A, PPARG, PPFIBP1, PPP1R17, PRKG1, SERPIND1, SGSM3, SLC6A1, SLC6A11, SMAD2, SMAD3, SMAD4, SMPD1, TBX5, TGFB2, TGFB3, TGFBR1, TGFBR2, THSD4, TKT, XYLT1, XYLT2,
YY1AP1, ZNF687
